Disease: Diamond-Blackfan anemia 8
Species: Caenorhabditis elegans
Database: Alliance of Genome Resources disease annotations
Description: A Diamond-Blackfan anemia that has material basis in heterozygous mutation in the RPS7 gene on chromosome 2p25.3.
Identifier: DOID:0111881
Synonyms: DBA8; RPS7-RELATED CONDITION; RPS7-related Diamond-Blackfan anemia
Parent terms: is a autosomal dominant disease; is a Diamond-Blackfan anemia
Evidence codes: IEA electronic annotation

Associated genes (1):
- rps-7 (Small ribosomal subunit protein eS7): implicated via orthology, IEA based on RPS7 (Hsa)
